Organism: Bos taurus
Source: Gene Ontology annotations
Aspect: molecular function
Evidence codes: IEA electronic annotation; ISS sequence or structural similarity

Genes annotated directly (1):
- PRKAR1A: enables, IEA; ISS

Genes annotated directly: enables, IEA (4):
PRKAR2A PRKAR1B PRKAR2B PRKAG2

Further genes annotated to more specific terms (4):
- PKIA
- PKIB
- PKIG
- RAB13 (RAB13, member RAS oncogene family)

GO term: cAMP-dependent protein kinase regulator activity
Modulation of the activity of the enzyme cAMP-dependent protein kinase.
Identifier: GO:0008603
Synonyms: 3',5' cAMP-dependent protein kinase regulator activity; 3',5'-cAMP-dependent protein kinase regulator activity; adenosine 3',5'-cyclophosphate-dependent protein kinase regulator activity; cyclic AMP-dependent protein kinase regulator activity
Parent terms: is a protein kinase regulator activity
Child terms with annotated genes: cAMP-dependent protein kinase inhibitor activity (9)
